Organism: Homo sapiens
Source: Harmonizome dataset COMPARTMENTS Curated Protein Localization Evidence Scores
Set type: cellular component
Association: protein-cellular component associations by integrating evidence from manual literature curation
Measurement: association by literature curation

Genes (311):
CBX8, POLD3, SLX1A, SMARCAD1, POLE3, MMS22L, RBMXL1, POLA1, BRD8, H1-0, RPA4, RPA1, ZRANB3, UHRF1, CNOT12, CBX7, SYCP2, CBX3, ERCC1, ERCC4, LRWD1, TFPT, H2AB1, SLX4, CCAR2,
ZMIZ2, RPA3, RPA2, RUVBL2, RUVBL1, SINHCAF, MCRS1, ACTR5, UCHL5, ACTR8, POLE, STN1, NFRKB, POLE2, YY1, RCC1, PCGF2, EP400, DFFA, DFFB, SWI5, TRRAP, SIRT6, SIRT7, SIRT1,
RBMX, PSIP1, KAT5, POLE4, FOXC1, ORC1, MPHOSPH8, POGZ, NPM2, ORC3, ORC2, ORC5, USP3, ORC4, DDX11, NCAPD3, ACTL6A, TONSL, H1-3, BLM, H1-1, H1-5, KLHDC3, H2AB3, H2AB2,
PHF12, INO80, CTC1, SFR1, SIN3A, HDAC2, MORF4, ING2, INO80C, ING3, INO80B, INO80E, CHRAC1, DDX11L8, ANP32E, SYCE3, TIPIN, PLK1, GABPA, RXRA, MTA2, CREBBP, TERF1, RAD50, TBXT,
CHD4, STAT1, UBE2I, TERF2, HAT1, SMAD4, SUDS3, ARID1A, FKBP6, CREB1, MBD2, REPIN1, LDB1, SPI1, CSNK2A1, TAL1, SIRT2, NDC80, NPM1, TERF2IP, NR1H4, P3H4, DPF2, IRF1, NR1H3,
AR, CENPA, CENPC, TBP, SMARCA4, RBBP4, SMARCA2, FOXD3, TINF2, ASF1B, ASF1A, STAG3, KDM4C, TIMELESS, NSMF, PML, PAX6, NCOR1, GATA3, CCNB1, TCF7L2, MCM3, SMARCD3, SMARCD2, TNKS,
SOX18, MUC1, MBD3, WBP2, NCOA1, RFX3, ZSCAN4, H3-5, H3-3B, H3-3A, SMARCC1, SMARCC2, H1-7, FOXH1, H1-2, H1-4, MACROH2A1, H2AZ1, NUFIP1, AURKB, ACD, SMAD3, SMAD2, HAND2, NBN,
NFATC1, PHOX2A, NASP, ATRX, CBX5, CBX1, HNRNPK, HNRNPC, CDCA5, KLF4, KLF1, RARA, PHOX2B, UHRF2, HDAC1, TP63, SMARCE1, ACTB, XRCC5, SMARCB1, JUN, TCF3, PURB, PCNA, KDM1A,
NACC2, PURA, TCF12, H2AC25, GATAD2B, PIF1, CHAF1A, XRCC6, POT1, EZH2, IPO4, HIRA, NR1D1, ASXL1, CHAF1B, TP53, SNAI2, KMT5C, MACROH2A2, SCRT2, MLH1, MLH3, TNKS2, SYCE1, POLD1,
RUNX2, MIXL1, RUNX3, PLCB1, NEXMIF, DLX5, SYCE2, MYOD1, CITED2, MEF2A, MSH5, POLA2, TERT, MSH4, TOP1, RAD9B, CALCOCO1, HSPA2, KMT5B, SETDB1, ASXL2, TTC21B, TEX12, HUS1, ESCO2,
EED, SYCE1L, RING1, ORC6, POLD2, MSH6, SATB1, KDM2A, RAD9A, SMC3, POU4F1, THRB, RAD51, RAD21, SUN2, INCENP, TRIM24, TRIM28, LIG3, MCM2, H2AX, PHC1, REC8, UBE2A, BUB1B,
CENPE, SETD3, PRDX1, UBE2B, RNF2, SS18L1, SMC1B, SGO1, POLR3GL, PUS1, STAT6, SUZ12, SUV39H2, DNMT3A, DNMT3L, EME1, POLR3D, POLR3G, HUS1B, IRF4, BUB1, SMARCA1, ALKBH1, DNMT3B, SYCP1,
ZFP57, SNORA29, BRD4, CCNB1IP1, RAD21L1, RNF212, RARG, CEBPB, SRF, TEX11, WAPL

Set: nuclear chromosome part
Any constituent part of a nuclear chromosome, a chromosome found in the nucleus of a eukaryotic cell. (Gene Ontology, GO_0044454)
